Organism: Homo sapiens
Source: DGIdb

Targets (12):
- AFP (alpha fetoprotein): NCI
- BAX (BCL2 associated X, apoptosis regulator): NCI
- CXCL2 (C-X-C motif chemokine ligand 2): NCI
- EIF2AK2 (eukaryotic translation initiation factor 2 alpha kinase 2): NCI
- FAS (Fas cell surface death receptor): NCI
- HLA-B (major histocompatibility complex, class I, B): NCI
- IL15 (interleukin 15): NCI
- MAPK8 (mitogen-activated protein kinase 8): NCI
- NOS1 (nitric oxide synthase 1): NCI
- PIK3CA (phosphatidylinositol-4,5-bisphosphate 3-kinase catalytic subunit alpha): NCI
- SFTPA1 (surfactant protein A1): NCI
- TNF (tumor necrosis factor): NCI

Compound: BACILLUS CALMETTE-GUERIN ANTIGEN
